peptide:proton symporter activity
Mus musculus, Gene Ontology annotations

Enables the transfer of a solute or solutes from one side of a membrane to the other according to the reaction: peptide(out) + H+(out) = peptide(in) + H+(in), up its concentration gradient. The transporter binds the solute and undergoes a series of conformational changes. Transport works equally well in either direction and is driven by hydrogen ion movement.

Identifier: GO:0015333
Synonyms: peptide:hydrogen symporter activity
Parent terms: is a solute:proton symporter activity; is a peptide transmembrane transporter activity
Aspect: molecular function
Evidence codes: IDA direct assay; IEA electronic annotation; IMP mutant phenotype; ISO sequence orthology; ISS sequence or structural similarity

Genes annotated directly (3):
- Slc15a1 (solute carrier family 15 (oligopeptide transporter), member 1): enables, IDA PMID:26320580; IEA; ISO
- Slc15a2 (solute carrier family 15 (H+/peptide transporter), member 2): enables, ISS; ISO
- Slc15a4 (solute carrier family 15, member 4): enables, IMP PMID:29784761; IEA; ISO
